Organism: Rattus norvegicus
Source: MSigDB C2, Enrichment Map gene sets
Note: members projected from human orthologs

Genes (30):
Camk1, Camk1g, Elk1, Fpr1, Gna15, Hras, Map2k1, Map2k2, Map2k3, Map2k6, Map3k1, Mapk1, Mapk14, Mapk3, Ncf1, Ncf2, Nfatc2, Nfatc3, Nfatc4, Nfkb1, Nfkbia, Pak1, Pik3c2g, Plcb1, Ppp3ca,
Ppp3cb, Ppp3cc, Rac1, Raf1, Rela

Pathway: BIOCARTA_FMLP_PATHWAY
